Organism: Canis lupus familiaris
Source: Gene Ontology annotations
Aspect: molecular function
Evidence codes: IEA electronic annotation

Genes annotated directly: enables, IEA (6):
- FIBCD1 (fibrinogen C domain containing 1)
- CHID1 (chitinase domain containing 1)
- CHI3L1 (chitinase 3 like 1)
- OVGP1 (oviductal glycoprotein 1)
- CTBS (chitobiase)
- CHIA (chitinase acidic)

GO term: chitin binding
Binding to chitin, a linear polysaccharide consisting of beta-(1->4)-linked N-acetyl-D-glucosamine residues.
Identifier: GO:0008061
Parent terms: is a carbohydrate derivative binding
